Organism: Xenopus laevis
Source: Gene Ontology annotations
Aspect: molecular function
Evidence codes: IEA electronic annotation

Genes annotated directly (3):
- dgka.L: enables, IEA
- dgkq.S: enables, IEA
- dgkz.S: enables, IEA

GO term: alkylglycerol kinase activity
Catalysis of the reaction: 1-alkyl-sn-glycerol + ATP = 1-alkyl-sn-glycerol 3-phosphate + ADP + 2 H+.
Identifier: GO:0047649
Parent terms: is a kinase activity; is a phosphotransferase activity, alcohol group as acceptor
